Myrmecophaga tridactyla: curated Gene Ontology annotations
Source: UniProt-GOA
Evidence codes: ISS sequence or structural similarity

NADH dehydrogenase (ubiquinone) activity (molecular function, GO:0008137)
- MT-ND1 (NADH-ubiquinone oxidoreductase chain 1): enables, ISS

mitochondrial inner membrane (cellular component, GO:0005743)
- MT-ND1: located in, ISS

mitochondrial electron transport, NADH to ubiquinone (biological process, GO:0006120)
- MT-ND1: involved in, ISS

mitochondrial respiratory chain complex I assembly (biological process, GO:0032981)
- MT-ND1: involved in, ISS
